Organism: Homo sapiens
Source: miEAA, miRTarBase mature

microRNAs (4):
hsa-miR-124-3p, hsa-miR-26b-5p, hsa-miR-335-5p, hsa-miR-376a-5p

microRNA set: SMPDL3A
